Disease: obstructive lung disease
Species: Rattus norvegicus
Database: Alliance of Genome Resources disease annotations
Description: A lung disease that is characterized by narrowing of pulmonary airways.
Identifier: DOID:2320
Synonyms: obstructive lung diseases; obstructive pulmonary disease; obstructive pulmonary diseases; respiratory airway obstruction
Parent terms: is a lung disease
Child terms with annotated genes: asthma (391); chronic obstructive pulmonary disease (249)
Further genes annotated only to more specific terms: 503
Evidence codes: IEA electronic annotation

Associated genes (4):
- A2m (alpha-2-macroglobulin): implicated via orthology, IEA based on A2M (Hsa)
- Cdhr3 (cadherin-related family member 3): implicated via orthology, IEA based on CDHR3 (Hsa)
- Mmp1 (matrix metallopeptidase 1): implicated via orthology, IEA based on MMP1 (Hsa)
- Mmp1b (matrix metallopeptidase 1b (interstitial collagenase)): implicated via orthology, IEA based on MMP1 (Hsa)
